GO0048172 regulation of short term neuronal synaptic plasticity
Rattus norvegicus, miEAA, miRWalk GO mature

microRNAs (4):
- rno-let-7d-5p
- rno-miR-124-3p
- rno-miR-134-5p
- rno-miR-376b-5p
